Organism: Sus scrofa
Source: Gene Ontology annotations
Aspect: biological process
Evidence codes: IEA electronic annotation

Genes annotated directly (3):
- SIX3 (SIX homeobox 3): involved in, IEA
- DLL4 (delta like canonical Notch ligand 4): involved in, IEA
- PTF1A (pancreas associated transcription factor 1a): involved in, IEA

GO term: regulation of neural retina development
Any process that modulates the rate, frequency, or extent of neural retina development, the progression of the neural retina over time from its initial formation to the mature structure. The neural retina is the part of the retina that contains neurons and photoreceptor cells.
Identifier: GO:0061074
Parent terms: is a regulation of developmental process
Regulates: regulates neural retina development
